# apical constriction

Organism: Macaca mulatta
Source: Gene Ontology annotations
Aspect: biological process
Evidence codes: IEA electronic annotation

The actin-mediated process that results in the contraction of the apical end of a polarized columnar epithelial cell.

Genes annotated directly (2):
- CCDC88C (coiled-coil domain containing 88C): involved in, IEA
- LUZP1 (leucine zipper protein 1): involved in, IEA

Identifier: GO:0003383
Parent terms: is a actin-mediated cell contraction; part of epithelial cell morphogenesis
